energy reserve metabolic process
Mus musculus, miEAA, miRPathDB GO Biological process mature

microRNAs (5):
mmu-miR-1a-3p, mmu-miR-463-3p, mmu-miR-378b, mmu-miR-151-3p, mmu-miR-206-3p
